microRNA set: wound healing involved in inflammatory response (GO:0002246)
Species: Mus musculus
Database: miEAA, GO Annotations indirect mature

microRNAs (18):
mmu-let-7e-5p, mmu-miR-146a-5p, mmu-miR-182-5p, mmu-miR-1b-5p, mmu-miR-203-3p, mmu-miR-24-3p, mmu-miR-27a-3p, mmu-miR-27b-3p, mmu-miR-3097-5p, mmu-miR-3112-5p, mmu-miR-376b-3p, mmu-miR-425-5p, mmu-miR-466b-3p, mmu-miR-466c-3p, mmu-miR-466f-3p, mmu-miR-466m-3p, mmu-miR-466o-3p, mmu-miR-466p-3p
